GO term: corticotropin-releasing hormone receptor 2 binding
Species: Xenopus laevis
Database: Gene Ontology annotations
Description: Binding to a corticotropin-releasing hormone receptor type 2 (CRHR2). The CRHR2 has several splice variants that are located in sub-cortical areas of the brain and in the periphery.
Identifier: GO:0051431
Synonyms: CRHR2 binding; type 2 corticotropin releasing factor receptor binding; type 2 corticotropin-releasing factor receptor binding
Parent terms: is a corticotropin-releasing hormone receptor binding
Aspect: molecular function
Evidence codes: IEA electronic annotation

Genes annotated directly (2):
- ucn3.L (urocortin 3 L homeolog): enables, IEA
- ucn3.S (urocortin 3 S homeolog): enables, IEA
